GO term: polynucleotide 5'-hydroxyl-kinase activity
Species: Candidozyma auris
Database: Gene Ontology annotations
Description: Catalysis of the reaction: NTP + 5'-dephosphopolynucleotide = NDP + 5'-phosphopolynucleotide. The polynucleotide may be DNA or RNA.
Identifier: GO:0051731
Synonyms: 5'-dephosphopolynucleotide kinase activity; 5'-hydroxyl polynucleotide kinase activity; polynucleotide 5'-hydroxy-kinase activity; polynucleotide 5'-hydroxyl kinase (phosphorylating) activity
Parent terms: is a phosphotransferase activity, alcohol group as acceptor; is a nucleobase-containing compound kinase activity
Aspect: molecular function
Evidence codes: IEA electronic annotation

Genes annotated directly (1):
- B9J08_003817: enables, IEA
